decreased heart left ventricle muscle contractility
Mus musculus, Mouse Genome Informatics, Mammalian Phenotype annotations of single-gene genotypes

reduced ability of the heart left ventricle muscle to shorten or to develop increased tension, often measured by ventricular ejection fraction volume

Identifier: MP:0031633
Synonyms: decreased left ventricle muscle contractility; decreased left ventricular muscle contractility; impaired left ventricle muscle contractility; reduced left ventricle muscle contractility
Parent terms: is a decreased heart ventricle muscle contractility

Genes whose perturbation gives this phenotype (64):
- Gja1 (gap junction protein, alpha 1): Gja1<M1Jrt>/Gja1<+> PMID:16155213
- Nrg1 (neuregulin 1): Nrg1<tm1Cbm>/Nrg1<+> PMID:15833803
- Sod2 (superoxide dismutase 2, mitochondrial): Sod2<tm1(tetO-Sod2)Evbo>/Sod2<+> PMID:19293248
- Smarcd3 (SWI/SNF related BAF chromatin remodeling complex subunit D3): Smarcd3<tm1.2Bbr>/Smarcd3<tm1.2Bbr> PMID:29183906
- Zfpm2 (zinc finger protein, multitype 2): Zfpm2<tm1.1Esv>/Zfpm2<tm1.1Esv> PMID:25196150
- Creg1 (cellular repressor of E1A-stimulated genes 1): Creg1<tm1Yal>/Creg1<+> PMID:27840305
- Ryr2 (ryanodine receptor 2, cardiac): Ryr2<tm1.1Msnr>/Ryr2<tm1.1Msnr> PMID:17431507
- Csrp3 (cysteine and glycine-rich protein 3): Csrp3<tm1.1Kage>/Csrp3<tm1.1Kage> PMID:30048712
- Mybpc3 (myosin binding protein C, cardiac): Mybpc3<tm1Jse>/Mybpc3<tm1Jse> PMID:10545522; Mybpc3<tm1Rmos>/Mybpc3<tm1Rmos> PMID:11909824
- Abcc9 (ATP-binding cassette, sub-family C member 9): Abcc9<em2Nich>/Abcc9<em2Nich> PMID:31575858
- Atp2a2 (ATPase, Ca++ transporting, cardiac muscle, slow twitch 2): Atp2a2<tm1Ges>/Atp2a2<+> PMID:10970890
- Cap2 (cyclase associated actin cytoskeleton regulatory protein 2): Cap2<tm1a(EUCOMM)Wtsi>/Cap2<tm1a(EUCOMM)Wtsi> PMID:26616005
- Apln (apelin): Apln<tm1Pngr>/Apln<tm1Pngr> PMID:17673668; Apln<tm1Pngr>/Y PMID:17673668
- Ttn (titin): Ttn<em1Kage>/Ttn<em1Kage> PMID:33637999
- Col1a1 (collagen, type I, alpha 1): Col1a1<Aga2>/Col1a1<+> PMID:22589248
- Tnnt2 (troponin T2, cardiac): Tnnt2<tm2Mmto>/Tnnt2<tm2Mmto> PMID:17556660; Tnnt2<tm2Mmto>/Tnnt2<+> PMID:17556660
- Abi3bp (ABI family member 3 binding protein): Abi3bp<tm1Tac>/Abi3bp<tm1Tac> PMID:25296984
- Txnip (thioredoxin interacting protein): Txnip<tm1.1Rlee>/Txnip<tm1.1Rlee> PMID:17916779
- Rxra (retinoid X receptor alpha): Rxra<tm1Rev>/Rxra<tm1Rev> PMID:7638202
- Emd (emerin): Emd<tm1.1Stw>/Y PMID:25274778
- Il18 (interleukin 18): Il18<tm1Aki>/Il18<tm1Aki> PMID:17250807
- Adipoq (adiponectin, C1Q and collagen domain containing): Adipoq<tm1Ish>/Adipoq<tm1Ish> PMID:15907819
- Nek6 (NIMA (never in mitosis gene a)-related expressed kinase 6): Nek6<tm1Dgen>/Nek6<tm1Dgen> PMID:24763737
- Hey2 (hairy/enhancer-of-split related with YRPW motif 2): Hey2<tm1Kkb>/Hey2<tm1Kkb> PMID:15297376
- Tecrl (trans-2,3-enoyl-CoA reductase-like): Tecrl<em1Bcgen>/Tecrl<em1Bcgen> PMID:35577932
- Crem (cAMP responsive element modulator): Crem<tm1Gsc>/Crem<tm1Gsc> PMID:12475904
- Synm (synemin, intermediate filament protein): Synm<tm1.1(KOMP)Vlcg>/Synm<tm1.1(KOMP)Vlcg> PMID:29247678
- Nkx2-5 (NK2 homeobox 5): Nkx2-5<tm4Rph>/Nkx2-5<+> PMID:15843414; Nkx2-5<tm2.1Mwc>/Nkx2-5<+> PMID:28352650
- Tnf (tumor necrosis factor): Tnf<tm2Gkl>/Tnf<+> PMID:29618659
- Ppargc1a (peroxisome proliferative activated receptor, gamma, coactivator 1 alpha): Ppargc1a<tm1Dpk>/Ppargc1a<tm1Dpk> PMID:15760270
- Lmna (lamin A): Lmna<tm1Gbon>/Lmna<tm1Gbon> PMID:15548545; Lmna<tm3Stw>/Lmna<tm3Stw> PMID:15972724; Lmna<tm5Lgf>/Lmna<tm5Lgf> PMID:20421363
- Tmem70 (transmembrane protein 70): Tmem70<tm1a(KOMP)Wtsi>/Tmem70<+> PMID:28173120
- Gt(ROSA)26Sor (gene trap ROSA 26, Philippe Soriano): Gt(ROSA)26Sor<tm37(H1/tetO-RNAi:Tafazzin)Arte>/? PMID:21091282
- Speg (SPEG complex locus): Speg<tm1Mkap>/Speg<tm1Mkap> PMID:19118250
- Egfr (epidermal growth factor receptor): Egfr<wa2>/Egfr<wa2> PMID:25997932
- Klk1 (kallikrein 1): Klk1<tm1Pmtn>/Klk1<tm1Pmtn> PMID:11226291
- Alpk3 (alpha-kinase 3): Alpk3<Gt(OST149512)Lex>/Alpk3<Gt(OST149512)Lex> PMID:21441111
- Dsc2 (desmocollin 2): Dsc2<tm1.2Leu>/Dsc2<tm1.2Leu>
- Vcl (vinculin): Vcl<tm1Eda>/Vcl<+> PMID:15331426
- Rbm20 (RNA binding motif protein 20): Rbm20<em3Wguo>/Rbm20<em3Wguo> PMID:35041844; Rbm20<em3Wguo>/Rbm20<+> PMID:35041844
- Ier3 (immediate early response 3): Ier3<tm1Raku>/Ier3<tm1Raku> PMID:16166241
- Lrrc25 (leucine rich repeat containing 25): Lrrc25<em1Cya>/Lrrc25<em1Cya> PMID:30340835
- Plce1 (phospholipase C, epsilon 1): Plce1<tm1Avsm>/Plce1<tm1Avsm> PMID:16293787
- Chd4 (chromodomain helicase DNA binding protein 4): Chd4<em1Flc>/Chd4<em1Flc> PMID:37254794
- Cnot3 (CCR4-NOT transcription complex, subunit 3): Cnot3<tm1Pngr>/Cnot3<+> PMID:20371351
- Atpaf1 (ATP synthase mitochondrial F1 complex assembly factor 1): Atpaf1<em1Cya>/Atpaf1<em1Cya> PMID:34375736
- Pnpla2 (patatin-like phospholipase domain containing 2): Pnpla2<tm1Rze>/Pnpla2<tm1Rze> PMID:16675698
- Akap13 (A kinase anchor protein 13): Akap13<Gt(CSJ306)Byg>/Akap13<Gt(CSJ306)Byg> PMID:23658642
- Pax3 (paired box 3): Pax3<Sp-2H>/Pax3<Sp-2H> PMID:9344762
- Grem2 (gremlin 2, DAN family BMP antagonist): Grem2<tm1Akh>/Grem2<tm1Akh> PMID:27283840
- Grk2 (G protein-coupled receptor kinase 2): Grk2<tm1Mca>/Grk2<tm1Mca> PMID:8917529
- Bag5 (BCL2-associated athanogene 5): Bag5<em1Asay>/Bag5<em1Asay> PMID:35044787
- Aars1 (alanyl-tRNA synthetase 1): Aars1<sti>/Aars1<tm1Slac> PMID:25422440
- Arsb (arylsulfatase B): Arsb<tm1Cptr>/Arsb<tm1Cptr> PMID:12904606
- Klf15 (Kruppel-like transcription factor 15): Klf15<tm1Jain>/Klf15<tm1Jain> PMID:17438289
- Ctsl (cathepsin L): Ctsl<tm1Cptr>/Ctsl<tm1Cptr> PMID:11972068
- Ppp3r1 (protein phosphatase 3, regulatory subunit B, alpha isoform (calcineurin B, type I)): Ppp3r1<tm1.1Jhon>/Ppp3r1<tm1.1Jhon> PMID:32882262
- Tbx20 (T-box 20): Tbx20<tm1.1Rph>/Tbx20<+> PMID:15843414
- Kras (Kras proto-oncogene, GTPase): Kras<tm1(Hras)Rdl>/Kras<tm1(Hras)Rdl> PMID:15864294
- Hbegf (heparin-binding EGF-like growth factor): Hbegf<tm2Mek>/Hbegf<tm2Mek> PMID:14597776
- Galnt1 (polypeptide N-acetylgalactosaminyltransferase 1): Galnt1<tm1.1Jxm>/Galnt1<tm1.1Jxm> PMID:25615642
- Casq2 (calsequestrin 2): Casq2<tm1Jse>/Casq2<tm1Jse> PMID:17607358; Casq2<tm2Jse>/Casq2<tm2Jse> PMID:17607358
- Adcy6 (adenylate cyclase 6): Adcy6<tm1Hkh>/Adcy6<tm1Hkh> PMID:18071070
- Vegfa (vascular endothelial growth factor A): Vegfa<tm1Pec>/Vegfa<tm1Pec> PMID:10229225
